GO term: positive regulation of protein localization to centrosome
Species: Homo sapiens
Database: Gene Ontology annotations
Description: Any process that activates or increases the frequency, rate or extent of protein localization to centrosome.
Identifier: GO:1904781
Synonyms: positive regulation of protein localisation to centrosome; up regulation of protein localisation to centrosome; up regulation of protein localization to centrosome; up-regulation of protein localisation to centrosome; up-regulation of protein localization to centrosome; upregulation of protein localisation to centrosome
Parent terms: is a positive regulation of protein localization; is a regulation of protein localization to centrosome
Regulates: positively regulates protein localization to centrosome
Aspect: biological process
Evidence codes: IGI genetic interaction; IMP mutant phenotype

Genes annotated directly (7):
- GSK3B (glycogen synthase kinase 3 beta): involved in, IMP (has input BICD1) PMID:17139249; IMP (has input NIN; regulates microtubule cytoskeleton organization) PMID:17139249
- BICD1 (BICD cargo adaptor 1): involved in, IGI with BICD2 (has input NIN; regulates microtubule cytoskeleton organization) PMID:17139249
- CEP250 (centrosomal protein 250): involved in, IMP PMID:27623382
- APC (APC regulator of Wnt signaling pathway): involved in, IMP (has input dynein complex) PMID:28057765
- PARD6A (par-6 family cell polarity regulator alpha): involved in, IMP PMID:20719959
- NUP62 (nucleoporin 62): involved in, IMP PMID:24107630
- MARK4 (microtubule affinity regulating kinase 4): involved in, IMP (has input ODF2) PMID:23400999
